# positive regulation of synaptic transmission, cholinergic

Organism: Danio rerio
Source: Gene Ontology annotations
Aspect: biological process
Evidence codes: IBA biological aspect of ancestor

Any process that activates, maintains or increases the frequency, rate or extent of cholinergic synaptic transmission, the process of communication from a neuron to another neuron across a synapse using the neurotransmitter acetylcholine.

Genes annotated directly (1):
- nalcn (sodium leak channel, non-selective): involved in, IBA

Identifier: GO:0032224
Synonyms: up regulation of synaptic transmission, cholinergic; up-regulation of synaptic transmission, cholinergic; upregulation of synaptic transmission, cholinergic
Parent terms: is a regulation of synaptic transmission, cholinergic; is a positive regulation of synaptic transmission
Regulates: positively regulates synaptic transmission, cholinergic
